Past tobacco smoking 1249
Homo sapiens, Enrichr library UK Biobank GWAS v1

Set type: genes mapped to variants associated with a trait
Resource: https://www.ukbiobank.ac.uk/tag/gwas/

Genes (82):
- PTBP2 (polypyrimidine tract binding protein 2)
- ARID5B (AT-rich interaction domain 5B)
- MAP2K6 (mitogen-activated protein kinase kinase 6)
- SDK1 (sidekick cell adhesion molecule 1)
- SIX3 (SIX homeobox 3)
- NAV2 (neuron navigator 2)
- BDNF (brain derived neurotrophic factor)
- TMTC4 (transmembrane O-mannosyltransferase targeting cadherins 4)
- NFAT5 (nuclear factor of activated T cells 5)
- POU3F2 (POU class 3 homeobox 2)
- SEC61B (SEC61 translocon subunit beta)
- REV3L (REV3 like, DNA directed polymerase zeta catalytic subunit)
- FOXO3 (forkhead box O3)
- SRR (serine racemase)
- CPSF6 (cleavage and polyadenylation specific factor 6)
- CA10 (carbonic anhydrase 10 (inactive))
- RUNX1T1 (RUNX1 partner transcriptional co-repressor 1)
- PTCD1 (pentatricopeptide repeat domain 1)
- NUDT12 (nudix hydrolase 12)
- SCAND3 (SCAN domain containing 3)
- CYP17A1 (cytochrome P450 family 17 subfamily A member 1)
- EFNA5 (ephrin A5)
- UGT2A2 (UDP glucuronosyltransferase family 2 member A2)
- NTM (neurotrimin)
- NEGR1 (neuronal growth regulator 1)
- H2BC17 (H2B clustered histone 17)
- NRGN (neurogranin)
- TMEM182 (transmembrane protein 182)
- NUP210L (nucleoporin 210 like)
- TENM2 (teneurin transmembrane protein 2)
- ATXN2 (ataxin 2)
- LRRIQ3 (leucine rich repeats and IQ motif containing 3)
- TENM3 (teneurin transmembrane protein 3)
- NPIPA8 (nuclear pore complex interacting protein family member A8)
- EBF1 (EBF transcription factor 1)
- C15orf61 (chromosome 15 open reading frame 61)
- DCC (DCC netrin 1 receptor)
- KIF5A (kinesin family member 5A)
- LMO4 (LIM domain only 4)
- NCAM1 (neural cell adhesion molecule 1)
- PJA1 (praja ring finger ubiquitin ligase 1)
- BCL11A (BCL11 transcription factor A)
- MAGEB2 (MAGE family member B2)
- SLC4A10 (solute carrier family 4 member 10)
- KIF2B (kinesin family member 2B)
- ELFN1 (extracellular leucine rich repeat and fibronectin type III domain containing 1)
- TACC2 (transforming acidic coiled-coil containing protein 2)
- PDCD6IP (programmed cell death 6 interacting protein)
- PDE4B (phosphodiesterase 4B)
- EPHX2 (epoxide hydrolase 2)
- VARS1 (valyl-tRNA synthetase 1)
- EYS (EGF-like photoreceptor maintenance factor)
- BARHL2 (BarH like homeobox 2)
- HEATR5B (HEAT repeat containing 5B)
- A3GALT2 (alpha 1,3-galactosyltransferase 2)
- MAP2K5 (mitogen-activated protein kinase kinase 5)
- CTTNBP2 (cortactin binding protein 2)
- OR2J2 (olfactory receptor family 2 subfamily J member 2)
- RBM19 (RNA binding motif protein 19)
- VRK2 (VRK serine/threonine kinase 2)
- LSAMP (limbic system associated membrane protein)
- POLG (DNA polymerase gamma, catalytic subunit)
- SEMA6D (semaphorin 6D)
- MSRA (methionine sulfoxide reductase A)
- AS3MT (arsenite methyltransferase)
- SLC28A3 (solute carrier family 28 member 3)
- PTPN11 (protein tyrosine phosphatase non-receptor type 11)
- DPP4 (dipeptidyl peptidase 4)
- NDFIP2 (Nedd4 family interacting protein 2)
- ZEB2 (zinc finger E-box binding homeobox 2)
- RARB (retinoic acid receptor beta)
- CHFR (checkpoint with forkhead and ring finger domains)
- SLC66A1LP (solute carrier family 66 member 1 like, pseudogene)
- DIAPH3 (diaphanous related formin 3)
- NSUN3 (NOP2/Sun RNA methyltransferase 3)
- TPM3 (tropomyosin 3)
- TMEM242 (transmembrane protein 242)
- BRINP3 (BMP/retinoic acid inducible neural specific 3)
- REST (RE1 silencing transcription factor)
- FMR1NB (FMR1 neighbor)
- TFAP2B (transcription factor AP-2 beta)
- CADM2 (cell adhesion molecule 2)
